Disease: retinitis pigmentosa 30
Species: Danio rerio
Database: Alliance of Genome Resources disease annotations
Description: A retinitis pigmentosa that has material basis in mutation in the FSCN2 gene on chromosome 17q25.
Identifier: DOID:0110406
Synonyms: FSCN2-related condition; RP30
Parent terms: is a retinitis pigmentosa
Evidence codes: IEA electronic annotation

Associated genes (2):
- fscn2b (fascin actin-bundling protein 2, retinal b): implicated via orthology, IEA based on FSCN2 (Hsa), Fscn2 (Mmu)
- fscn2a (fascin actin-bundling protein 2, retinal a): implicated via orthology, IEA based on FSCN2 (Hsa), Fscn2 (Mmu)
